GOBP_RESPONSE_TO_STEROID_HORMONE
Homo sapiens, MSigDB 2026.2.Hs, GO biological process

response to steroid hormone

Exact source: GO:0048545

Members (318):
RXRA, UCP3, TAT, GRM5, SST, PCNA, CNOT1, NCOR2, IL6, TGFB3, PTGER2, FOXP1, CD38, OXT, NR3C2, JAK2, NR1H3, MSTN, NR2C1, CALCR, PDE3A, AQP1, TRIM68, AGL, PCK2,
ZMIZ1, UBE3A, CLOCK, UGT1A3, WNT7B, KDM1A, TGFB1, TADA3, DNAAF4, SCGB2A1, KDM5D, PPP1R9B, CNOT9, TSPO, ABCA2, CARD9, AR, SIRT1, BGLAP, UGT1A9, OR51E2, TNF, TBX2, CYBB, FOS,
ANXA1, AXIN2, ALPL, YAP1, RPL27, NCOA4, TFAP4, CDO1, PCK1, PPARA, SSTR5, NR1D1, GSTP1, POR, AANAT, KLF9, LCAT, RXRB, RBFOX2, PGRMC2, BCHE, UBE2L3, SOX10, TP63, TBX21,
SPP1, USP26, CST11, CALCOCO1, CRY1, LATS1, HSPA8, POU4F2, NKX2-2, SREBF1, SRD5A2, UBA5, DEFA1, PTGDS, GSK3B, RNF14, DDRGK1, GHRHR, PAGR1, SRARP, UFM1, TGFB2, NR2E3, SSTR4, UBR5,
CYBA, DAXX, FAM107A, ERRFI1, ZFP36L2, HNRNPU, IDH1, NR3C1, COL1A1, S100B, ZFP36L1, FLT3, PAQR7, PPP5C, HSPA1A, PTPRU, DDX17, SERPINF1, SLC12A3, MAP2K1, HEYL, ZNF366, CALR, SAFB, PARK7,
PTPRC, PMEPA1, PPARGC1B, AVPR1A, EPO, DEFA3, MDK, KMT2D, UGT1A5, NCOR1, MDM2, UFL1, PARP1, SRC, HDAC2, EP300, PDCD7, PIK3CA, CALM3, UGT1A4, VPS11, UGT1A8, GOT1, DDX54, PKN1,
TXNIP, KDM4C, TAF1, ISL1, VPS18, GPER1, STK39, SAFB2, JUND, PHB1, NCOA1, TACR1, ADTRP, YWHAH, IL1RN, DEFA1B, ZFP36, SCNN1G, NR2E1, EGLN2, EDN1, GPI, ESRRB, AREG, BRCA1,
SFRP1, HMGCS2, CASP3, NEFL, BMAL1, CLDN1, CAV1, CPN1, UGT1A7, ESR1, PDX1, SCNN1A, GBA1, HSPA1B, CARM1, THBS1, HDAC6, SCNN1B, RHOXF1, ADAM9, USP8, REST, RXRG, TMF1, NR4A3,
DSG1, MT-ND3, NR0B1, IL22, JUNB, STRN3, LBH, GABRB1, CRY2, PLPP1, PPARD, MED1, EFCAB6, ALAD, ESRRA, ASS1, FOSB, UCN3, CSN1S1, SMARCA4, PER1, CAD, ABCA3, LOX, VPS54,
FOXH1, TRERF1, SSTR2, NEUROD1, INHBA, PGR, AIFM1, TRIM63, KRAS, FOXO3, CDK12, UCP2, HSD11B2, IGFBP2, ATP1A1, FOXA1, C1orf116, SCNN1D, PRKCA, RWDD1, TCF21, GHR, URI1, BCL2L11, SLIT2,
SLIT3, MGARP, NKX3-1, CLDN4, FECH, CFLAR, TCF7L2, CCND1, IGFBP7, SRD5A1, WBP2, PAK1, TDO2, CCDC62, PIAS2, ESR2, BMP6, PADI2, SCGB1A1, RNF6, KANK2, GSK3A, NEDD4, IL10, TRIP4,
ABHD2, VDR, HMGA2, CASP9, SCGB2A2, PRMT2, GHSR, ESRRG, WNK4, PAQR8, HCN2, SOX30, ZNF764, UGT1A10, LMO3, PRKN, UGT1A6, ACOD1, ZBTB7A, UFSP2, RBBP7, HDAC1, KDM3A, CPS1, TFPI,
DDX5, CNOT2, AKR1C3, GLB1, CARTPT, ATP1A3, SH3RF1, ACR, STC1, JUN, ATP5F1A, UGT1A1, NODAL, UCN, ZDHHC7, DAB2, DUSP1, ATP1A2
